GO term: receptor internalization
Species: Gallus gallus
Database: Gene Ontology annotations
Description: A receptor-mediated endocytosis process that results in the movement of receptors from the plasma membrane to the inside of the cell. The process begins when cell surface receptors are monoubiquitinated following ligand-induced activation. Receptors are subsequently taken up into endocytic vesicles from where they are either targeted to the lysosome or vacuole for degradation or recycled back to the plasma membrane.
Identifier: GO:0031623
Parent terms: is a receptor-mediated endocytosis
Child terms with annotated genes: G protein-coupled receptor internalization (4); insulin receptor internalization (2); neurotransmitter receptor internalization (4)
Aspect: biological process
Evidence codes: IBA biological aspect of ancestor; IEA electronic annotation; ISS sequence or structural similarity

Genes annotated directly (6):
- HGS (hepatocyte growth factor-regulated tyrosine kinase substrate): involved in, IBA
- NEDD4 (NEDD4 E3 ubiquitin protein ligase): involved in, IBA; IEA
- NEDD4L (NEDD4 like E3 ubiquitin protein ligase): involved in, IBA
- RAMP3 (receptor activity modifying protein 3): involved in, IBA; IEA
- RBM44 (RNA binding motif protein 44): involved in, IBA
- TFRC (transferrin receptor): involved in, IEA; ISS

Genes annotated directly: involved in, IEA (16):
ITGB1, LDLRAP1, RAB31, GRK2, SNX1, PICALM, GRB2, CD36, CLTC, CAV1, CD81, CD9, ACKR3, A0A8V0ZHG0, RALA, ITCH

Further genes annotated to more specific terms (8):
- ARR3 (arrestin 3)
- MYO6 (myosin VI)
- LOC107051449 (beta-arrestin-1)
- SAG (S-antigen visual arrestin)
- AP2M1 (adaptor related protein complex 2 mu 1 subunit)
- AP2B1 (adaptor related protein complex 2 beta 1 subunit)
- LMBRD1 (LMBR1 domain containing 1)
- AP3M1 (adaptor related protein complex 3 mu 1 subunit)
